# Polymorphic ventricular tachycardia

Organism: Homo sapiens
Source: Human Phenotype Ontology gene annotations

A type of ventricular tachycardia that is characterized by variable QRS complexes within each lead (i.e., QRS complexes may be different from beat to beat).

Genes with this phenotype in their diseases (8):
- CALM2 (calmodulin 2): long QT syndrome 15 (OMIM:616249, 1/5)
- TRDN (triadin): catecholaminergic polymorphic ventricular tachycardia 5 (OMIM:615441, 3/3)
- HCN4 (hyperpolarization activated cyclic nucleotide gated potassium channel 4): sick sinus syndrome 2, autosomal dominant (OMIM:163800, 1/1)
- CALM1 (calmodulin 1): long QT syndrome 14 (OMIM:616247, 3/3)
- KCNJ2 (potassium inwardly rectifying channel subfamily J member 2): Andersen-Tawil syndrome (ORPHA:37553, occasional)
- KCNJ5 (potassium inwardly rectifying channel subfamily J member 5): Andersen-Tawil syndrome (ORPHA:37553, occasional)
- CASQ2 (calsequestrin 2): catecholaminergic polymorphic ventricular tachycardia 2 (OMIM:611938, 2/2)
- TECRL (trans-2,3-enoyl-CoA reductase like): catecholaminergic polymorphic ventricular tachycardia 3 (OMIM:614021, 1/1)

Identifier: HP:0031677
Parent terms: is a Ventricular tachycardia
